# normal RNA level during meiosis

Organism: Schizosaccharomyces pombe
Source: PomBase single-locus phenotype annotations

A cell phenotype in which the amount of RNA measured in a cell during one or both meiotic nuclear divisions is normal (i.e. indistinguishable from wild type). Total RNA or a specific RNA, such as the mRNA transcribed from a gene of interest, may be affected.

Genes whose perturbation gives this phenotype (5):
- apc14 (anaphase-promoting complex subunit Apc14): apc14+ (wild_type, Overexpression, transcript expression level) PMID:12786945
- cuf2 (Cu metalloregulatory transcription factor Cuf2): cuf2delta (deletion, transcript expression level) PMID:23628763
- mei4 (DNA-binding forkhead transcription factor, meiotic Mei4): mei4delta (deletion, transcript expression level) PMID:12786945
- mug28 (RNA-binding protein Mug28, implicated in mRNA processing): mug28delta (deletion, microscopy) PMID:20410137
- snR107: snR107-ASE1mut (nucleotide_mutation, Not assayed or wild type, quantitative PCR) PMID:40185772

Identifier: FYPO:0003579
Synonyms: normal cellular RNA level during meiosis; normal RNA level during meiotic nuclear division; normal transcript level during meiosis
Parent terms: is a normal RNA level during meiotic cell cycle
